erythropoietic protoporphyria
Danio rerio, Alliance of Genome Resources disease annotations

An acute porphyria characterized by a deficiency in the enzyme ferrochelatase, leading to abnormally high levels of protoporphyrin in the tissue.

Identifier: DOID:13270
Synonyms: EPP; erythrohepatic protoporphyria; erythropoietic protoporphyrias; Ferrochelatase Deficiencies; Ferrochelatase Deficiency; Heme Synthetase Deficiencies
Parent terms: is a acute porphyria; is a Hepatic Porphyrias
Evidence codes: IEA electronic annotation

Associated genes (8):
- uros (uroporphyrinogen III synthase): implicated via orthology, IEA based on HEM4 (Sce)
- alas1 (5'-aminolevulinate synthase 1): implicated via orthology, IEA based on HEM1 (Sce)
- fech (ferrochelatase): implicated via orthology, IEA based on FECH (Hsa), Fech (Mmu)
- clpxa (caseinolytic mitochondrial matrix peptidase chaperone subunit Xa): implicated via orthology, IEA based on CLPX (Hsa)
- clpxb (caseinolytic mitochondrial matrix peptidase chaperone subunit Xb): implicated via orthology, IEA based on CLPX (Hsa)
- abcg2d (ATP binding cassette subfamily G member 2 (JR blood group)): implicated via orthology, IEA based on Abcg2 (Mmu)
- alas2 (5'-aminolevulinate synthase 2): implicated via orthology, IEA based on ALAS2 (Hsa), HEM1 (Sce); IEA based on ALAS2 (Hsa)
- abcg2a (ATP-binding cassette, sub-family G (WHITE), member 2a): implicated via orthology, IEA based on Abcg2 (Mmu)
